Structure: inner cell mass (part 1 of 2)
Species: Mus musculus
Database: Alliance of Genome Resources curated wild-type expression
Identifier: EMAPA:16041
Parent terms: is a embryo; part of blastocyst
Aspect: anatomical structure

Genes expressed here (905):
- 2810021J22Rik: (TS05, RT-PCR) PMID:20412781
- 9430015G10Rik: (TS04, knock-in reporter) PMID:26142281
- A430033K04Rik: (TS05, RT-PCR) PMID:20412781
- Aatf: (TS04, knock-in reporter) PMID:11071758; (TS05, RT-PCR) PMID:20412781
- Abcf1: (TS05, knock-in reporter) PMID:28542262
- Abt1: (TS05, RT-PCR) PMID:20412781
- Abtb2: (TS05, RT-PCR) PMID:20412781
- Acin1 (apoptotic chromatin condensation inducer 1): (TS05, RT-PCR) PMID:20412781
- Actb: (TS04, immunohistochemistry) PMID:21778137; (TS05, RNA in situ) PMID:16325481
- Acvr2b: (TS05, RNA in situ) PMID:7748787
- Adnp2 (ADNP homeobox 2): (TS05, RNA in situ) PMID:16325481
- Adrb2 (adrenergic receptor, beta 2): (TS05, immunohistochemistry) PMID:15791602
- Ahctf1: (TS05, RT-PCR) PMID:20412781; (TS05, RNA in situ) PMID:15507119
- Ajuba: (TS05, RNA in situ) PMID:16325481; (TS05, RT-PCR) PMID:20412781
- Akap8: (TS05, RNA in situ) PMID:16325481
- Ankfy1 (ankyrin repeat and FYVE domain containing 1): (TS05, RT-PCR) PMID:20412781
- Ankhd1: (TS05, RNA in situ) PMID:16325481
- Apaf1: (TS04, RT-PCR) PMID:22206758
- Aqp3: (TS04, immunohistochemistry) PMID:12679107
- Aqp9: (TS04, immunohistochemistry) PMID:12679107
- Arfgap2: (TS05, RT-PCR) PMID:20412781
- Arid1a (AT-rich interaction domain 1A): (TS05, RT-PCR) PMID:20412781
- Arid2: (TS05, RT-PCR) PMID:20412781
- Arid3a (AT-rich interaction domain 3A): (TS05, RT-PCR) PMID:20412781
- Arid3b: (TS05, RNA in situ) PMID:16325481
- Arid5b: (TS05, RT-PCR) PMID:20412781
- Arnt (aryl hydrocarbon receptor nuclear translocator): (TS05, RT-PCR) PMID:20412781
- Ascl2: (TS05, RNA in situ) PMID:9622625
- Ash1l: (TS05, RT-PCR) PMID:20412781
- Ash2l: (TS05, RNA in situ) PMID:16325481
- Atad2: (TS05, RT-PCR) PMID:20412781
- Atf1: (TS05, RT-PCR) PMID:20412781
- Atf2: (TS05, RT-PCR) PMID:20412781
- Atf3: (TS05, RT-PCR) PMID:20412781
- Atf4: (TS05, RT-PCR) PMID:20412781
- Atf6b: (TS05, RT-PCR) PMID:20412781
- Atf7: (TS05, RT-PCR) PMID:20412781
- Atoh8: (TS04, immunohistochemistry) PMID:25578518
- Atp1a1: (TS04, immunohistochemistry) PMID:15147760; (TS04, immunohistochemistry) PMID:10837135
- Atp1b1: (TS04, immunohistochemistry) PMID:10837135
- B3gnt5: (TS05, RNA in situ) PMID:19014510
- Bach1: (TS05, RT-PCR) PMID:20412781
- Bad: (TS04, northern) PMID:9771644
- Bax: (TS04, northern) PMID:9771644; (TS04, immunohistochemistry) PMID:10377054
- Baz1a: (TS05, RT-PCR) PMID:20412781
- Baz1b: (TS05, RT-PCR) PMID:20412781
- Baz2a: (TS05, RT-PCR) PMID:20412781
- Bbc3: (TS05, immunohistochemistry) PMID:38489392
- Bbx (bobby sox HMG box containing): (TS05, RT-PCR) PMID:20412781
- Bcas2: (TS04, immunohistochemistry) PMID:26428007
- Bcl2: (TS04, immunohistochemistry) PMID:21248291; (TS04, immunohistochemistry) PMID:10377054; 1 more
- Bcl2l1: (TS05, RT-PCR) PMID:20412781; (TS04, northern) PMID:9771644
- Bcl2l2: (TS04, northern) PMID:9771644
- Bcl3: (TS05, immunohistochemistry) PMID:26303070; (TS05, RT-PCR) PMID:20412781
- Bhlha15: (TS05, RT-PCR) PMID:20412781
- Bhmt: (TS05, immunohistochemistry) PMID:22847001
- Bmal1: (TS05, RT-PCR) PMID:20412781
- Bmp2: (TS05, immunohistochemistry) PMID:33614644
- Bmp4: (TS05, RNA in situ) PMID:9876182; (TS04, RNA in situ) PMID:9876182
- Bmp6: (TS05, RNA in situ) PMID:2481605
- Bmyc: (TS05, RT-PCR) PMID:20412781
- Bnc2: (TS05, RT-PCR) PMID:20412781
- Borcs6 (BLOC-1 related complex subunit 6): (TS04, knock-in reporter) PMID:35726782
- Bptf: (TS05, RT-PCR) PMID:20412781
- Brd2: (TS05, RT-PCR) PMID:20412781
- Brd3 (bromodomain containing 3): (TS05, RT-PCR) PMID:20412781
- Brd4 (bromodomain containing 4): (TS05, RT-PCR) PMID:20412781
- Brd7: (TS05, RT-PCR) PMID:20412781
- Brd8: (TS05, RT-PCR) PMID:20412781
- Brpf1: (TS05, RT-PCR) PMID:20412781
- Btbd7: (TS05, RT-PCR) PMID:20412781
- Btbd9: (TS05, RT-PCR) PMID:20412781
- Ca14: (TS04, RT-PCR) PMID:30026265
- Capn2: (TS04, immunohistochemistry) PMID:18415939
- Casp3: (TS05, immunohistochemistry) PMID:27609454
- Casp8ap2: (TS05, immunohistochemistry) PMID:27609454
- Cbfa2t2: (TS05, RNA in situ) PMID:16325481
- Cbx2: (TS05, RT-PCR) PMID:20412781
- Ccar1: (TS05, RT-PCR) PMID:20412781
- Ccna2: (TS04, knock-in reporter) PMID:10864467
- Ccnb1: (TS04, RNA in situ) PMID:8375336; (TS04, RT-PCR) PMID:22206758
- Ccnb2: (TS04, RNA in situ) PMID:8375336
- Ccne1: (TS04, RT-PCR) PMID:22206758
- Ccnt1: (TS04, immunohistochemistry) PMID:21639898
- Ccp110: (TS05, immunohistochemistry) PMID:22851319
- Cdc5l: (TS05, RT-PCR) PMID:20412781
- Cdh1: (TS05, immunohistochemistry) PMID:17011554; (TS05, immunohistochemistry) PMID:23728800; 4 more
- Cdk11b: (TS04, knock-in reporter) PMID:26142281
- Cdk12: (TS04, immunohistochemistry) PMID:26658019
- Cdk9: (TS04, immunohistochemistry) PMID:21639898
- Cdkn1a: (TS04, RT-PCR) PMID:22206758
- Cdx1: (TS05, RT-PCR) PMID:20412781
- Cdx2: (TS04, immunohistochemistry) PMID:18067887; (TS04, immunohistochemistry) PMID:18725515; 2 more
- Cebpa: (TS05, RT-PCR) PMID:20412781
- Cer1: (TS05, RNA in situ) PMID:9598343
- Cers5: (TS05, RT-PCR) PMID:20412781
- Cetn1 (centrin 1): (TS05, immunohistochemistry) PMID:22851319
- Cfap20: (TS05, RNA in situ) PMID:16325481
- Chd1: (TS05, immunohistochemistry) PMID:25480920
- Chd3 (chromodomain helicase DNA binding protein 3): (TS05, RT-PCR) PMID:20412781
- Chrac1: (TS05, RT-PCR) PMID:20412781
- Cic: (TS05, RT-PCR) PMID:20412781
- Cited1: (TS05, RT-PCR) PMID:20412781
- Cited2: (TS05, RT-PCR) PMID:20412781
- Cited4 (Cbp/p300-interacting transactivator, with Glu/Asp-rich carboxy-terminal domain, 4): (TS05, RT-PCR) PMID:20412781
- Ciz1: (TS05, RT-PCR) PMID:20412781
- Clcn3: (TS04, immunohistochemistry) PMID:23115349; (TS04, RT-PCR) PMID:23115349
- Clock: (TS05, RT-PCR) PMID:20412781
- Clpb (ClpB caseinolytic peptidase B): (TS05, RNA in situ) PMID:16325481
- Cnot2: (TS05, RT-PCR) PMID:20412781
- Col4a1: (TS05, immunohistochemistry) PMID:18083160
- Col4a2: (TS05, immunohistochemistry) PMID:18083160
- Cops3 (COP9 signalosome subunit 3): (TS05, immunohistochemistry) PMID:12972600
- Cops8: (TS05, immunohistochemistry) PMID:14636993
- Cphx1: (TS05, RNA in situ) PMID:16596637
- Crb3: (TS04, immunohistochemistry) PMID:29155075
- Creb3: (TS05, RT-PCR) PMID:20412781
- Creb3l2: (TS05, RT-PCR) PMID:20412781
- Crip2: (TS05, RT-PCR) PMID:20412781
- Cripto: (TS04, RNA in situ) PMID:16580991; (TS04, RNA in situ) PMID:20346354; 3 more
- Csrp2: (TS05, RT-PCR) PMID:20412781
- Ctcf: (TS05, RT-PCR) PMID:20412781
- Ctdsp1: (TS05, RT-PCR) PMID:20412781
- Ctdsp2 (CTD small phosphatase 2): (TS05, RT-PCR) PMID:20412781
- Ctnnb1: (TS04, immunohistochemistry) PMID:20858271; (TS05, RT-PCR) PMID:20412781; 1 more
- Cux1: (TS05, RT-PCR) PMID:20412781
- Cux2: (TS05, RT-PCR) PMID:20412781
- Cxadr: (TS04, immunohistochemistry) PMID:27226313
- Cxxc1: (TS05, RT-PCR) PMID:20412781
- Cyp51: (TS05, immunohistochemistry) PMID:19007561
- Dazl: (TS04, RT-PCR) PMID:17287250; (TS05, immunohistochemistry) PMID:17761180; 1 more
- Dbf4 (DBF4 zinc finger): (TS05, RT-PCR) PMID:20412781
- Dcun1d4 (defective in cullin neddylation 1 domain containing 4): (TS05, RT-PCR) PMID:20412781
- Dcun1d5: (TS05, RT-PCR) PMID:20412781
- Ddx1: (TS04, immunohistochemistry) PMID:35778392
- Deaf1: (TS05, RT-PCR) PMID:20412781
- Dek (DEK proto-oncogene): (TS05, RT-PCR) PMID:20412781; (TS05, RNA in situ) PMID:16325481
- Dido1: (TS05, RT-PCR) PMID:20412781
- Dkk1: (TS04, immunohistochemistry) PMID:18068158
- Dll1: (TS05, RT-PCR) PMID:20412781
- Dmbt1: (TS04, immunohistochemistry) PMID:15452149; (TS04, knock-in reporter) PMID:15452149
- Dmtf1: (TS05, RT-PCR) PMID:20412781
- Dnajc2: (TS05, immunohistochemistry) PMID:31230751
- Dnajc21 (DnaJ heat shock protein family (Hsp40) member C21): (TS05, RNA in situ) PMID:16325481
- Dnmt1: (TS05, RT-PCR) PMID:20412781
- Dnmt3a: (TS05, immunohistochemistry) PMID:23293288
- Dnmt3b: (TS05, immunohistochemistry) PMID:12351185
- Dnmt3l: (TS04, immunohistochemistry) PMID:23293288; (TS05, immunohistochemistry) PMID:23293288
- Dop1b: (TS05, RT-PCR) PMID:20412781
- Dpf2: (TS05, RT-PCR) PMID:20412781
- Dpm1: (TS05, RT-PCR) PMID:20412781
- Dppa2: (TS04, immunohistochemistry) PMID:34878123
- Dppa3: (TS04, RT-PCR) PMID:17287250; (TS05, RT-PCR) PMID:17287250; 1 more
- Dppa4: (TS04, immunohistochemistry) PMID:34878123
- Dppa5a: (TS04, RT-PCR) PMID:8123591; (TS05, RNA in situ) PMID:16872451; 2 more
- Dr1 (down-regulator of transcription 1): (TS05, RT-PCR) PMID:20412781
- Dram1: (TS04, RT-PCR) PMID:22206758
- Drap1: (TS05, RT-PCR) PMID:20412781
- Dusp6: (TS04, RT-PCR) PMID:30026265
- Dvl3: (TS05, immunohistochemistry) PMID:17005174
- DXPas34: (TS05, RNA in situ) PMID:10567576
- Dzip1 (DAZ interacting protein 1): (TS05, RT-PCR) PMID:20412781
- E2f1: (TS05, RT-PCR) PMID:20412781; (TS04, RT-PCR) PMID:22206758
- E2f2: (TS05, RT-PCR) PMID:20412781
- E2f4 (E2F transcription factor 4): (TS05, RT-PCR) PMID:20412781
- E2f5: (TS05, RT-PCR) PMID:20412781; (TS05, RNA in situ) PMID:16325481
- E2f6: (TS05, RT-PCR) PMID:20412781
- Egfl7: (TS04, immunohistochemistry) PMID:24751645
- Egr1: (TS05, RT-PCR) PMID:20412781
- Eif2b2: (TS05, RT-PCR) PMID:20412781
- Eif3h: (TS05, RT-PCR) PMID:20412781
- Elf1: (TS05, RT-PCR) PMID:20412781
- Elf2: (TS05, RT-PCR) PMID:20412781
- Elf3: (TS05, RT-PCR) PMID:20412781; (TS05, RNA in situ) PMID:16325481
- Elk1: (TS05, RT-PCR) PMID:20412781
- Emg1: (TS04, knock-in reporter) PMID:20858271; (TS04, RNA in situ) PMID:20858271
- Epas1: (TS05, RT-PCR) PMID:20412781
- Erbb2: (TS05, immunohistochemistry) PMID:15306553
- Erbb3: (TS05, immunohistochemistry) PMID:15306553
- Erbb4: (TS05, immunohistochemistry) PMID:10101133
- Erf: (TS05, RT-PCR) PMID:20412781
- Eri1: (TS05, RT-PCR) PMID:20412781
- Esrrb: (TS05, immunohistochemistry) PMID:33127892; (TS05, immunohistochemistry) PMID:31315026; 1 more
- Ets1: (TS05, RT-PCR) PMID:20412781
- Ets2: (TS05, RT-PCR) PMID:20412781
- Etv1 (ets variant 1): (TS05, RT-PCR) PMID:20412781
- Etv3: (TS05, RT-PCR) PMID:20412781
- Etv4: (TS05, RT-PCR) PMID:20412781
- Etv5: (TS05, RNA in situ) PMID:16325481; (TS05, RT-PCR) PMID:20412781
- Etv6: (TS05, RT-PCR) PMID:20412781
- Exoc2: (TS05, RT-PCR) PMID:20412781
- Ezr: (TS05, immunohistochemistry) PMID:11180962
- Faf1: (TS04, immunohistochemistry) PMID:11731229
- Fblim1 (filamin binding LIM protein 1): (TS05, RT-PCR) PMID:20412781
- Fbxl19: (TS05, RT-PCR) PMID:20412781
- Fbxl3: (TS04, knock-in reporter) PMID:26142281
- Fem1a: (TS05, RNA in situ) PMID:16325481
- Fgf4: (TS05, RNA in situ) PMID:25209243; (TS05, immunohistochemistry) PMID:11076765; 1 more
- Fgfr2: (TS04, knock-in reporter) PMID:30026121; (TS04, immunohistochemistry) PMID:10415357; 1 more
- Fgfr3: (TS04, RNA in situ) PMID:9771645
- Fgfr4: (TS04, RNA in situ) PMID:9771645
- Fiz1: (TS05, RT-PCR) PMID:20412781
- Fos: (TS05, RT-PCR) PMID:20412781; (TS04, immunohistochemistry) PMID:21248291
- Foxg1: (TS04, immunohistochemistry) PMID:37536505
- Foxh1 (forkhead box H1): (TS04, immunohistochemistry) PMID:27432806; (TS04, RNA in situ) PMID:16580991; 1 more
- Foxj2: (TS05, RT-PCR) PMID:20412781
- Foxj3: (TS05, RT-PCR) PMID:20412781
- Foxk1: (TS05, RT-PCR) PMID:20412781
- Foxk2: (TS05, RNA in situ) PMID:16325481
- Foxm1: (TS04, immunohistochemistry) PMID:38338955; (TS05, RT-PCR) PMID:20412781
- Foxn2 (forkhead box N2): (TS05, RT-PCR) PMID:20412781
- Foxo1: (TS05, RT-PCR) PMID:20412781; (TS04, immunohistochemistry) PMID:25929834
- Foxo3: (TS04, immunohistochemistry) PMID:25929834
- Foxo4: (TS04, immunohistochemistry) PMID:25929834
- Frs2: (TS05, immunohistochemistry) PMID:15305288
- Fst: (TS04, RT-PCR) PMID:30026265
- Gabpa (GA repeat binding protein, alpha): (TS05, RNA in situ) PMID:16325481; (TS05, RT-PCR) PMID:20412781
- Gadd45gip1: (TS05, RNA in situ) PMID:18200042
- Gata2: (TS04, immunohistochemistry) PMID:28232602
- Gata3: (TS05, RT-PCR) PMID:20412781
- Gata4: (TS04, knock-in reporter) PMID:30530745; (TS05, knock-in reporter) PMID:30530745; 4 more
- Gata6: (TS05, knock-in reporter) PMID:9895320; (TS04, RNA in situ) PMID:25209243; 14 more
- Gatad2b: (TS05, RT-PCR) PMID:20412781
- Gbx2 (gastrulation brain homeobox 2): (TS05, RT-PCR) PMID:20412781; (TS05, RNA in situ) PMID:9417909
- Ggnbp2: (TS05, RT-PCR) PMID:20412781
- Gins4: (TS04, knock-in reporter) PMID:24244394
- Gjb5: (TS04, immunohistochemistry) PMID:30026265; (TS04, RT-PCR) PMID:30026265
- Glis2: (TS05, RT-PCR) PMID:20412781
- Glyr1: (TS05, RT-PCR) PMID:20412781
- Gmeb1: (TS05, RNA in situ) PMID:16325481; (TS05, RT-PCR) PMID:20412781
- Gpa33: (TS04, immunohistochemistry) PMID:11044613
- Gpank1: (TS05, RNA in situ) PMID:16325481
- Grhl2: (TS05, RT-PCR) PMID:20412781
- Grn: (TS05, immunohistochemistry) PMID:10625564
- Gsc: (TS05, RT-PCR) PMID:20412781
- Gsta4: (TS05, RNA in situ) PMID:16325481
- Gtf2a1: (TS05, RT-PCR) PMID:20412781
- Gtf2e1: (TS05, RT-PCR) PMID:20412781
- Gtf2e2: (TS05, RNA in situ) PMID:16325481
- Gtf2h2: (TS05, RT-PCR) PMID:20412781
- Gtf2h3: (TS05, RNA in situ) PMID:16325481
- Gtf2i: (TS05, RT-PCR) PMID:20412781; (TS05, RNA in situ) PMID:16325481; 1 more
- Gtf2ird1: (TS05, immunohistochemistry) PMID:12971990
- Gtf3a: (TS05, RT-PCR) PMID:20412781
- Gtf3c5: (TS05, RT-PCR) PMID:20412781
- H2-Q9: (TS04, RT-PCR) PMID:9809678
- H2ax: (TS05, immunohistochemistry) PMID:27609454
- Hbp1: (TS05, RT-PCR) PMID:20412781
- Hes6: (TS05, RT-PCR) PMID:20412781
- Hesx1: (TS05, RT-PCR) PMID:20412781
- Hhex: (TS05, RT-PCR) PMID:20412781
- Hif1a: (TS05, immunohistochemistry) PMID:27148974; (TS05, RT-PCR) PMID:20412781
- Hinfp: (TS05, RT-PCR) PMID:20412781; (TS05, knock-in reporter) PMID:27609454
- Hivep1: (TS05, RT-PCR) PMID:20412781
- Hjurp: (TS04, knock-in reporter) PMID:26142281
- Hk2: (TS04, RNA in situ) PMID:18500982
- Hltf: (TS05, RT-PCR) PMID:20412781
- Hmbox1 (homeobox containing 1): (TS05, RT-PCR) PMID:20412781
- Hmg20a: (TS05, RT-PCR) PMID:20412781
- Hmg20b: (TS05, RT-PCR) PMID:20412781
- Hmgb1: (TS05, RT-PCR) PMID:20412781
- Hmgcll1: (TS04, knock-in reporter) PMID:26142281
- Hmgxb3: (TS05, RT-PCR) PMID:20412781
- Hmgxb4: (TS05, RT-PCR) PMID:20412781
- Hnrnpl: (TS04, immunohistochemistry) PMID:37148985
- Hras: (TS05, immunohistochemistry) PMID:15305288
- Hsf1: (TS05, RT-PCR) PMID:20412781
- Hspa9: (TS04, immunohistochemistry) PMID:7577442
- Hspbap1: (TS05, RT-PCR) PMID:20412781
- Htr1b: (TS04, immunohistochemistry) PMID:39684667
- Htr1d: (TS04, immunohistochemistry) PMID:39684667
- Htr2b (5-hydroxytryptamine (serotonin) receptor 2B): (TS04, immunohistochemistry) PMID:39684667
- Htr7: (TS04, immunohistochemistry) PMID:39684667
- Htra1: (TS04, RT-PCR) PMID:17287250; (TS05, RT-PCR) PMID:17287250
- Ibtk: (TS05, RNA in situ) PMID:16325481; (TS05, RT-PCR) PMID:20412781
- Id1: (TS05, RT-PCR) PMID:20412781
- Id3: (TS05, RT-PCR) PMID:20412781
- Igf2bp2 (insulin-like growth factor 2 mRNA binding protein 2): (TS04, immunohistochemistry) PMID:31406667
- Igf2r: (TS04, immunohistochemistry) PMID:12729502; (TS04, knock-in reporter) PMID:9076684
- Ikbkg: (TS05, RT-PCR) PMID:20412781
- Ikzf5: (TS05, RT-PCR) PMID:20412781
- Il6st: (TS04, RNA in situ) PMID:8843390
- Ilf2: (TS05, RNA in situ) PMID:16325481
- Ilk: (TS04, immunohistochemistry) PMID:12670870
- Ing1: (TS05, RT-PCR) PMID:20412781
- Ing2: (TS05, RT-PCR) PMID:20412781
- Ing3: (TS05, RT-PCR) PMID:20412781
- Ing4: (TS05, RT-PCR) PMID:20412781
- Ing5: (TS05, RT-PCR) PMID:20412781
- Inhbb: (TS04, immunohistochemistry) PMID:8133077
- Ints12 (integrator complex subunit 12): (TS05, RT-PCR) PMID:20412781
- Iqgap1: (TS05, immunohistochemistry) PMID:14516655
- Irf3: (TS05, RT-PCR) PMID:20412781
- Irf6: (TS05, RT-PCR) PMID:20412781
- Itpkc: (TS04, knock-in reporter) PMID:26142281
- Iws1: (TS04, RNA in situ) PMID:30846735; (TS04, immunohistochemistry) PMID:30846735
- Jade1: (TS05, RT-PCR) PMID:20412781
- Jakmip2: (TS04, RT-PCR) PMID:30026265
- Jarid2: (TS05, RT-PCR) PMID:20412781
- Jmjd4: (TS05, RT-PCR) PMID:20412781
- Jmjd6: (TS05, RT-PCR) PMID:20412781
- Jrk: (TS05, RT-PCR) PMID:20412781
- Jun: (TS05, RT-PCR) PMID:20412781
- Junb: (TS05, RT-PCR) PMID:20412781
- Kank2: (TS05, RNA in situ) PMID:16325481
- Kat2a: (TS05, RT-PCR) PMID:20412781
- Kat2b: (TS05, RT-PCR) PMID:20412781
- Kat6b: (TS04, RNA in situ) PMID:10821753; (TS05, RT-PCR) PMID:20412781
- Kat7: (TS05, RNA in situ) PMID:16325481; (TS05, RT-PCR) PMID:20412781
- Kazn: (TS05, immunohistochemistry) PMID:16086310
- Kcmf1 (potassium channel modulatory factor 1): (TS05, RT-PCR) PMID:20412781
- Kcnh2: (TS04, RT-PCR) PMID:14668215; (TS04, immunohistochemistry) PMID:14668215
- Kdm1a: (TS04, knock-in reporter) PMID:20713442
- Kdm3b: (TS05, RT-PCR) PMID:20412781
- Kdm4a: (TS05, RT-PCR) PMID:20412781
- Kdm4b: (TS05, RT-PCR) PMID:20412781
- Kdm4c: (TS05, RT-PCR) PMID:20412781
- Kdm5a: (TS05, RT-PCR) PMID:20412781
- Kdm5b (lysine demethylase 5B): (TS05, RNA in situ) PMID:16325481; (TS05, RT-PCR) PMID:20412781
- Kdm5c: (TS05, RT-PCR) PMID:20412781
- Kdm6a: (TS05, RT-PCR) PMID:20412781
- Kdm8: (TS05, RT-PCR) PMID:20412781
- Khdc3 (KH domain containing 3, subcortical maternal complex member): (TS04, immunohistochemistry) PMID:18057100
- Kif11 (kinesin family member 11): (TS05, knock-in reporter) PMID:18474226
- Kif12: (TS05, immunohistochemistry) PMID:22851319
- Kif22 (kinesin family member 22): (TS05, RNA in situ) PMID:16325481
- Klf10: (TS05, RT-PCR) PMID:20412781
- Klf11: (TS05, RT-PCR) PMID:20412781
- Klf12: (TS05, RT-PCR) PMID:20412781
- Klf13: (TS05, RT-PCR) PMID:20412781
- Klf15: (TS05, RT-PCR) PMID:20412781
- Klf16: (TS05, RT-PCR) PMID:20412781
- Klf2: (TS05, RT-PCR) PMID:20412781
- Klf3: (TS05, RT-PCR) PMID:20412781
- Klf4: (TS04, RT-PCR) PMID:30026265; (TS05, RT-PCR) PMID:20412781; 1 more
- Klf5: (TS05, knock-in reporter) PMID:18983969; (TS05, RT-PCR) PMID:20412781
- Klf6: (TS05, RT-PCR) PMID:20412781
- Klf8: (TS05, RT-PCR) PMID:20412781
- Klf9: (TS05, RT-PCR) PMID:20412781
- Klhl26: (TS05, RT-PCR) PMID:20412781
- Klhl42: (TS05, RT-PCR) PMID:20412781
- Kmt2b: (TS05, RNA in situ) PMID:16325481
- Kmt2c: (TS05, RNA in situ) PMID:16325481
- Krabd3: (TS05, RT-PCR) PMID:20412781
- Kremen1: (TS04, immunohistochemistry) PMID:18068158
- L3mbtl1: (TS04, immunohistochemistry) PMID:27081692
- L3mbtl2: (TS04, immunohistochemistry) PMID:27081692
- Lamc1: (TS05, immunohistochemistry) PMID:9885251
- Lasp1: (TS05, RT-PCR) PMID:20412781
- Lcorl: (TS05, RT-PCR) PMID:20412781
- Ldb1 (LIM domain binding 1): (TS05, RT-PCR) PMID:20412781
- Lefty2: (TS04, RNA in situ) PMID:18500982
- Leng9: (TS05, RT-PCR) PMID:20412781
- Lifr (LIF receptor alpha): (TS04, RNA in situ) PMID:8843390
- Limd1: (TS05, RT-PCR) PMID:20412781
- Limk1: (TS05, RT-PCR) PMID:20412781
- Limk2: (TS05, RT-PCR) PMID:20412781
- Lims1: (TS05, RT-PCR) PMID:20412781
- Lin28a: (TS05, RT-PCR) PMID:23172912; (TS05, immunohistochemistry) PMID:23172912
- Lin28b: (TS04, RT-PCR) PMID:30026265
- Lmo4: (TS05, RT-PCR) PMID:20412781
- Lpar4: (TS04, RT-PCR) PMID:30026265
- Lpp (LIM domain containing preferred translocation partner in lipoma): (TS05, RT-PCR) PMID:20412781
- Lrp2: (TS04, immunohistochemistry) PMID:18083160; (TS05, immunohistochemistry) PMID:18083160
- Lsr: (TS05, RT-PCR) PMID:20412781
- Lztr1: (TS05, RT-PCR) PMID:20412781
- Macroh2a1: (TS05, immunohistochemistry) PMID:23077180
- Mael: (TS05, RT-PCR) PMID:20412781
- Mafg: (TS05, RT-PCR) PMID:20412781
- Mafk: (TS05, RT-PCR) PMID:20412781
- Map2k1: (TS05, immunohistochemistry) PMID:15305288; (TS04, immunohistochemistry) PMID:15305288
- Map2k2: (TS04, immunohistochemistry) PMID:15305288; (TS05, immunohistochemistry) PMID:15305288
- Map2k5: (TS05, immunohistochemistry) PMID:15305288
- Mapk1: (TS05, immunohistochemistry) PMID:15305288; (TS04, immunohistochemistry) PMID:23123966; 1 more
- Mapk3: (TS04, immunohistochemistry) PMID:15305288; (TS04, immunohistochemistry) PMID:23123966; 1 more
- Mapk7: (TS05, immunohistochemistry) PMID:15305288
- Mapk8ip1: (TS05, immunohistochemistry) PMID:11390367
- Max: (TS05, RT-PCR) PMID:20412781
- Mbd1: (TS05, RT-PCR) PMID:20412781
- Mbd3: (TS05, RT-PCR) PMID:17287250; (TS04, RT-PCR) PMID:17287250
- Mbnl1: (TS05, RT-PCR) PMID:20412781
- Mbnl2: (TS05, RT-PCR) PMID:20412781
- Mbnl3: (TS05, RT-PCR) PMID:20412781
- Mbtd1 (mbt domain containing 1): (TS05, RNA in situ) PMID:16325481
- Mcl1: (TS05, RNA in situ) PMID:10640272
- Mcm2 (minichromosome maintenance complex component 2): (TS04, RT-PCR) PMID:22206758
- Mef2d: (TS05, RT-PCR) PMID:20412781
- Meg3: (TS04, RNA in situ) PMID:9626496; (TS04, RNA in situ) PMID:26005002
- Meis1 (Meis homeobox 1): (TS05, RT-PCR) PMID:20412781
- Meis2 (Meis homeobox 2): (TS05, RT-PCR) PMID:20412781
- Melk: (TS04, immunohistochemistry) PMID:10417823; (TS04, RNA in situ) PMID:10417823
- Mga: (TS05, RNA in situ) PMID:16325481; (TS05, RT-PCR) PMID:20412781
- Mier2: (TS05, RT-PCR) PMID:20412781
- Mir106a: (TS05, RNA in situ) PMID:19073166
- Mir17: (TS05, RNA in situ) PMID:19073166
- Mir20a: (TS04, RT-PCR) PMID:22206758; (TS05, RNA in situ) PMID:19073166
- Mir292: (TS04, RT-PCR) PMID:22206758
- Mir293: (TS04, RT-PCR) PMID:22206758
- Mir294: (TS04, RT-PCR) PMID:22206758
- Mir93: (TS05, RNA in situ) PMID:19073166
- Mirc5: (TS04, knock-in reporter) PMID:24630794
- Mirg: (TS04, RNA in situ) PMID:26005002
- Mirlet7a-1: (TS04, RT-PCR) PMID:22206758
- Mirlet7a-2: (TS04, RT-PCR) PMID:22206758
- Mkrn1: (TS05, RT-PCR) PMID:20412781
- Mkrn2: (TS05, RT-PCR) PMID:20412781
- Mllt10: (TS05, RT-PCR) PMID:20412781
- Mllt6: (TS05, RT-PCR) PMID:20412781
- Mlx: (TS05, RT-PCR) PMID:20412781
- Mnt: (TS05, RT-PCR) PMID:20412781
- Mpdz: (TS04, immunohistochemistry) PMID:29155075
- Mphosph8: (TS05, RNA in situ) PMID:16325481
- Mrpl49: (TS05, RNA in situ) PMID:16325481
- Mrtfa: (TS05, RT-PCR) PMID:20412781
- Msh6: (TS05, RT-PCR) PMID:20412781
- Mta2 (metastasis-associated gene family, member 2): (TS05, RT-PCR) PMID:20412781
- Mta3: (TS05, RT-PCR) PMID:20412781
- Mterf3: (TS05, RT-PCR) PMID:20412781
- Mtf1: (TS05, RT-PCR) PMID:20412781
- Mtf2: (TS05, RT-PCR) PMID:20412781
- Mxd3: (TS05, RT-PCR) PMID:20412781
- Mybl1: (TS05, RT-PCR) PMID:20412781
- Mybl2: (TS05, RT-PCR) PMID:20412781; (TS05, RNA in situ) PMID:16325481
- Myc: (TS05, RT-PCR) PMID:20412781
- Mycl: (TS05, RT-PCR) PMID:20412781
- Mycn (Mycn proto-oncogene, bHLH transcription factor): (TS05, RNA in situ) PMID:16325481; (TS05, RT-PCR) PMID:20412781
- Mynn: (TS05, RT-PCR) PMID:20412781
- Myod1: (TS05, RT-PCR) PMID:20412781
- Nacc1: (TS04, immunohistochemistry) PMID:28548937
- Nanog: (TS04, immunohistochemistry) PMID:18083160; (TS04, immunohistochemistry) PMID:34878123; 53 more
- Ncoa1 (nuclear receptor coactivator 1): (TS05, RT-PCR) PMID:20412781
- Ncoa2: (TS05, RT-PCR) PMID:20412781
- Ncoa3: (TS05, RT-PCR) PMID:20412781
- Ncor1: (TS05, RT-PCR) PMID:20412781
- Neurog3: (TS05, RT-PCR) PMID:20412781
- Nfe2l1 (nuclear factor, erythroid derived 2,-like 1): (TS05, RT-PCR) PMID:20412781
- Nfe2l2: (TS05, RT-PCR) PMID:20412781
- Nfib (nuclear factor I/B): (TS05, RT-PCR) PMID:20412781
- Nfil3 (nuclear factor, interleukin 3, regulated): (TS05, RT-PCR) PMID:20412781
- Nfkb1: (TS05, RT-PCR) PMID:20412781
- Nfkb2 (nuclear factor of kappa light polypeptide gene enhancer in B cells 2, p49/p100): (TS05, RT-PCR) PMID:20412781
- Nfkbia: (TS05, RT-PCR) PMID:20412781
- Nfkbiz: (TS05, RT-PCR) PMID:20412781
- Nfya (nuclear transcription factor-Y alpha): (TS05, RT-PCR) PMID:20412781
- Nfyb (nuclear transcription factor-Y beta): (TS05, RNA in situ) PMID:16325481; (TS05, RT-PCR) PMID:20412781
- Nfyc: (TS05, RT-PCR) PMID:20412781
- Nle1: (TS04, knock-in reporter) PMID:16611995
- Nlrp5: (TS04, immunohistochemistry) PMID:18057100
- Nlrp9b: (TS04, immunohistochemistry) PMID:26411641
- Nodal: (TS04, RNA in situ) PMID:16580991; (TS04, RNA in situ) PMID:21047506; 1 more
